Relations of Homo sapiens WRNIP1 in curated interaction databases, through Pathway Commons

WRNIP1 interacts with ABL1 (BioGRID) [PMID 17888034]; ACTC1 (BioGRID) [PMID 30890647]; ADIPOQ (BioGRID) [PMID 33961781]; APEX1 (BIND) [PMID 15674341]; AR (BioGRID) [PMID 33640491]; ARIH1 (BioGRID) [PMID 27565346]; ATF2 (BIND) [PMID 15546613]; ATMIN (BioGRID) [PMID 26549024]; ATRX (BioGRID) [PMID 34162889]; BRCA1 (IntAct/BioGRID) [PMID 29656893]; BRD1 (BioGRID) [PMID 31753913]; BRD4 (BioGRID) [PMID 32416067]; C9orf78 (BioGRID) [PMID 35241646]; CALCOCO2 (BioGRID) [PMID 29146913]; CBX3 (BioGRID) [PMID 34079125]; CCNF (BioGRID) [PMID 33729478, 36114006]; CDC5L (IntAct/BioGRID) [PMID 20467437]; CEP43 (BioGRID) [PMID 17888034]; CFH (BioGRID) [PMID 34943047]; CFTR (IntAct) [PMID 29924966, 36012204]; CIC (BioGRID) [PMID 29844126]; CLEC16A (BioGRID) [PMID 36538041]; COIL (BioGRID) [PMID 34079125]; COP1 (BioGRID) [PMID 37689310]; CPSF1 (BioGRID) [PMID 29395067].
WRNIP1 interacts with CTNNB1 (BIND) [PMID 15735679]; CUL3 (BioGRID) [PMID 35563538]; DCAF4 (BioGRID) [PMID 37689310]; DDX5 (BIND) [PMID 15660129]; DZIP3 (BioGRID) [PMID 32460013]; E2F1 (BIND) [PMID 11799066, 11799067]; E2F4 (BIND) [PMID 11799066, 11799067, 15525513, 15782160]; EGLN3 (BioGRID) [PMID 26972000]; ELP2 (BioGRID) [PMID 22863883]; ELP3 (BioGRID) [PMID 22863883]; EP300 (BIND) [PMID 11314031]; EPAS1 (BioGRID) [PMID 23275444]; ERBB3 (IntAct/BioGRID) [PMID 31980649]; ESR1 (IntAct) [PMID 25604459]; ESR2 (BioGRID) [PMID 29509190]; EYA3 (BioGRID) [PMID 28675297]; FOXA3 (IntAct/BioGRID) [PMID 25609649]; FOXP3 (IntAct/BioGRID) [PMID 25609649]; FXR1 (IntAct/BioGRID) [PMID 21653829]; H4C1 (BIND) [PMID 15688035]; H4C11 (BIND) [PMID 15688035]; H4C12 (BIND) [PMID 15688035]; H4C13 (BIND) [PMID 15688035]; H4C14 (BIND) [PMID 15688035]; H4C15 (BIND) [PMID 15688035].
WRNIP1 interacts with H4C16 (BIND) [PMID 15688035]; H4C2 (BIND) [PMID 15688035]; H4C3 (BIND) [PMID 15688035]; H4C4 (BIND) [PMID 15688035]; H4C5 (BIND) [PMID 15688035]; H4C6 (BIND) [PMID 15688035]; H4C8 (BIND) [PMID 15688035]; H4C9 (BIND) [PMID 15688035]; HDAC1 (BIND) [PMID 15674334]; HDAC11 (IntAct/BioGRID) [PMID 23752268]; HDAC2 (BioGRID) [PMID 30737378]; HNF4A (BIND) [PMID 14988562]; HNRNPH1 (BioGRID) [PMID 26760575]; HTR2A (IntAct) [PMID 26617989]; HTR2B (IntAct) [PMID 26617989]; IMMP2L (IntAct/BioGRID) [PMID 31617661]; IRF3 (IntAct/BioGRID) [PMID 25609649]; JUN (BIND) [PMID 15546613]; KDF1 (BioGRID) [PMID 32239614]; KDM4A (IntAct) [PMID 23871696]; KDM4B (IntAct/BioGRID) [PMID 24981860]; KDM5A (BIND) [PMID 15949438]; LMBR1L (BioGRID) [PMID 31073040]; LMNA (IntAct/BioGRID) [PMID 29568061, 32344865, 34079125]; LRRK2 (IntAct) [PMID 31046837].
WRNIP1 interacts with MAVS (BioGRID) [PMID 29053956]; MCM9 (BioGRID) [PMID 26300262, 26870752]; MED1 (BIND) [PMID 15989967]; MED21 (BIND) [PMID 15989967]; METTL14 (IntAct/BioGRID) [PMID 29507755]; METTL3 (IntAct/BioGRID) [PMID 29507755]; MITF (BIND) [PMID 15716956]; MYC (BIND/BioGRID) [PMID 15856024, 30415952, 36424410]; MYO6 (IntAct/BioGRID) [PMID 29467281]; NLE1 (BioGRID) [PMID 37689310]; NTRK1 (BioGRID) [PMID 25921289]; NUP107 (BioGRID) [PMID 20676042]; NUP43 (BioGRID) [PMID 37689310]; NUP50 (BioGRID) [PMID 34079125]; OSBPL10 (IntAct/BioGRID) [PMID 19615732]; OTULIN (BioGRID) [PMID 31541095]; PARP1 (BioGRID) [PMID 34079125, 35013556]; PAX3 (BIND) [PMID 15688035]; PCNA (BioGRID) [PMID 26549024]; PIK3R3 (IntAct/BioGRID) [PMID 25814554]; PIN1 (BioGRID) [PMID 16055720]; PINK1 (BioGRID) [PMID 31300519]; PLEKHA4 (BioGRID) [PMID 31091453]; POLD1 (IntAct/BioGRID) [PMID 15670210, 35110507]; POLD2 (IntAct) [PMID 15670210].
WRNIP1 interacts with POLD3 (IntAct) [PMID 15670210]; POLD4 (IntAct) [PMID 15670210]; POLR2A (BIND) [PMID 15899964]; POLRMT (BIND) [PMID 16079853]; PPP6C (BioGRID) [PMID 29053956]; PRIMPOL (BioGRID) [PMID 31061318]; PRKN (BioGRID) [PMID 35256949, 35509820]; PTPRM (BioGRID) [PMID 28675297]; PYHIN1 (BioGRID) [PMID 28077445]; RAD18 (BioGRID) [PMID 19556710, 35110507]; RB1 (BIND) [PMID 15716956, 15949438]; RBL2 (BIND) [PMID 15525513, 15949438]; RCN1 (BioGRID) [PMID 35831314]; RHOBTB1 (BIND) [PMID 15949438]; RIGI (IntAct/BioGRID) [PMID 21903422, 29053956]; RNF31 (BioGRID) [PMID 24726327]; RPS27A (BioGRID) [PMID 27062441]; RPS6KB2 (BioGRID) [PMID 25324306]; SIRT6 (BioGRID) [PMID 34244565]; SMAD2 (IntAct/BioGRID) [PMID 18729074]; SMARCA4 (BIND) [PMID 15780937]; SNRNP40 (BioGRID) [PMID 37689310]; SP1 (BIND) [PMID 11314031, 15674334]; SP3 (BIND) [PMID 11314031]; SRSF4 (BioGRID) [PMID 22939629].
WRNIP1 interacts with STIP1 (BioGRID) [PMID 33239621]; TAF1 (BIND/BioGRID) [PMID 15899964, 31753913]; TAF4B (BIND) [PMID 15601843]; TERF2IP (BioGRID) [PMID 34079125]; TIPARP (BioGRID) [PMID 35439318]; TLK2 (IntAct) [PMID 33323470]; TNF (BioGRID) [PMID 27545878]; TOLLIP (IntAct/BioGRID) [PMID 21903422]; TP53 (BIND) [PMID 15660129, 15674334, 15856012, 15989967, 16009130]; TP53BP1 (IntAct/BioGRID) [PMID 29656893]; TP63 (BIND) [PMID 15856012]; TP73 (BIND) [PMID 15856012, 15893728]; TRAF6 (BioGRID) [PMID 36098982]; TRIM14 (BioGRID) [PMID 29053956]; TRIM28 (BioGRID) [PMID 22863883]; TRIM67 (BioGRID) [PMID 36215168]; TUBA1B (BioGRID) [PMID 35831314]; UBA52 (BioGRID) [PMID 27062441]; UBB (BioGRID) [PMID 27062441]; UBC (BioGRID) [PMID 17550899, 23314748, 25872870, 27062441, 28190767]; USP11 (BioGRID) [PMID 19615732]; USP25 (IntAct/BioGRID) [PMID 19615732]; USP37 (BioGRID) [PMID 26299517]; USP49 (BioGRID) [PMID 35367823]; VCP (BioGRID) [PMID 23383273].
WRNIP1 interacts with WRN (BioGRID) [PMID 11301316]; WWP1 (BioGRID) [PMID 35264565]; XPO1 (BioGRID) [PMID 26673895]; ZBTB17 (BIND) [PMID 15856024, 16142238]; ZBTB38 (BioGRID) [PMID 29490077]; ZRANB1 (BioGRID) [PMID 35944360].